# DAPK1 (death associated protein kinase 1)

Organism: Homo sapiens
Source: KEA3, PIPs library
Content: binding partners predicted by PIPs

Interacting proteins (46):
- DUSP1 (dual specificity phosphatase 1)
- TNFRSF10A (TNF receptor superfamily member 10a)
- CIITA (class II major histocompatibility complex transactivator)
- INSR (insulin receptor)
- STAT5A (signal transducer and activator of transcription 5A)
- DUSP4 (dual specificity phosphatase 4)
- DUSP2 (dual specificity phosphatase 2)
- IRAK1 (interleukin 1 receptor associated kinase 1)
- RANBP1 (RAN binding protein 1)
- TNFRSF1A (TNF receptor superfamily member 1A)
- RPS6KA3 (ribosomal protein S6 kinase A3)
- TNFRSF25 (TNF receptor superfamily member 25)
- PRKAB1 (protein kinase AMP-activated non-catalytic subunit beta 1)
- MKNK1 (MAPK interacting serine/threonine kinase 1)
- PRKCG (protein kinase C gamma)
- NR4A2 (nuclear receptor subfamily 4 group A member 2)
- RCC1 (regulator of chromosome condensation 1)
- DUSP3 (dual specificity phosphatase 3)
- DUSP16 (dual specificity phosphatase 16)
- TNFRSF10B (TNF receptor superfamily member 10b)
- TRAF1 (TNF receptor associated factor 1)
- RAF1 (Raf-1 proto-oncogene, serine/threonine kinase)
- FAS (Fas cell surface death receptor)
- PRKAG2 (protein kinase AMP-activated non-catalytic subunit gamma 2)
- SMAD2 (SMAD family member 2)
- DUSP6 (dual specificity phosphatase 6)
- DUSP10 (dual specificity phosphatase 10)
- CDC23 (cell division cycle 23)
- JUN (Jun proto-oncogene, AP-1 transcription factor subunit)
- RPS6KA2 (ribosomal protein S6 kinase A2)
- RIPK1 (receptor interacting serine/threonine kinase 1)
- MAP2K2 (mitogen-activated protein kinase kinase 2)
- HSP90AA1 (heat shock protein 90 alpha family class A member 1)
- TRADD (TNFRSF1A associated via death domain)
- HSF1 (heat shock transcription factor 1)
- TNFSF12 (TNF superfamily member 12)
- CASP1 (caspase 1)
- TNFRSF21 (TNF receptor superfamily member 21)
- CFLAR (CASP8 and FADD like apoptosis regulator)
- CASP8 (caspase 8)
- RANBP3 (RAN binding protein 3)
- XPO1 (exportin 1)
- BIRC2 (baculoviral IAP repeat containing 2)
- CDC25A (cell division cycle 25A)
- CASP9 (caspase 9)
- NUP153 (nucleoporin 153)
